# positive regulation of store-operated calcium channel activity (GO:1901341)

Organism: Mus musculus
Source: miEAA, GO Annotations indirect mature

microRNAs (3):
- mmu-miR-106b-5p
- mmu-miR-17-5p
- mmu-miR-20a-5p
